Organism: Gallus gallus
Source: Gene Ontology annotations
Aspect: biological process
Evidence codes: IBA biological aspect of ancestor; IEA electronic annotation

Genes annotated directly (2):
- NOTCH2 (notch 2): involved in, IEA
- SIGLEC15 (sialic acid binding Ig like lectin 15): involved in, IBA

Further genes annotated to more specific terms (3):
FBXW7 FBN1 LOC419074

GO term: regulation of osteoclast development
Any process that modulates the frequency, rate or extent of osteoclast development.
Identifier: GO:2001204
Synonyms: regulation of osteoclast cell development
Parent terms: is a regulation of hemopoiesis
Regulates: regulates osteoclast development
Child terms with annotated genes: negative regulation of osteoclast development (3)
